Organism: Homo sapiens
Source: Enrichr library Chromosome Location hg19
Set type: genes lying in a chromosome band
Resource: http://hgdownload.cse.ucsc.edu/downloads.html

Genes (995):
AARD, ABRA, ADAM18, ADAM2, ADAM28, ADAM32, ADAM3A, ADAM5, ADAM7, ADAM9, ADAMDEC1, ADCK5, ADCY8, ADGRA2, ADGRB1, ADHFE1, ADRA1A, ADRB3, AGO2, AGPAT5, ALKAL1, ANGPT1, ANGPT2, ANK1, ANKRD46,
ANXA13, AP3M2, ARC, ARFGEF1, ARHGAP39, ARHGEF10, ARMC1, ASAH1, ASAP1, ASAP1-IT1, ASAP1-IT2, ASH2L, ASNSP1, ASPH, ATAD2, ATP6V0D2, ATP6V1B2, ATP6V1C1, ATP6V1H, AZIN1, BAALC, BAALC-AS1, BAALC-AS2, BAG4, BHLHE22,
BIN3, BIN3-IT1, BLK, BMP1, BNIP3L, BOP1, BPNT2, BRF2, C8orf33, C8orf34, C8orf34-AS1, C8orf44, C8orf44-SGK3, C8orf48, C8orf58, C8orf74, C8orf76, C8orf82, C8orf88, C8orf89, CA1, CA13, CA2, CA3, CA3-AS1,
CA8, CALB1, CASC11, CASC19, CASC21, CASC8, CASC9, CATSPERQ, CCAR2, CCAT1, CCAT2, CCDC166, CCDC25, CCDC26, CCN3, CCN4, CCNE2, CDC42P3, CDCA2, CDH17, CEBPD, CFAP418, CFAP418-AS1, CHCHD7, CHD7,
CHMP4C, CHMP7, CHRAC1, CHRNA2, CHRNA6, CHRNB3, CIBAR1, CIBAR1-DT, CLDN23, CLN8, CLU, CLVS1, CLXN, CNBD1, CNGB3, CNOT7, COL14A1, COL22A1, COLEC10, COMMD5, COPS5, COX6C, CPA6, CPNE3, CPQ,
CPSF1, CRH, CRISPLD1, CSGALNACT1, CSMD1, CSMD3, CSPP1, CTHRC1, CTSB, CYC1, CYP11B1, CYP11B2, CYP7A1, CYP7B1, CYRIB, DCAF13, DCAF4L2, DCSTAMP, DCTN6, DDHD2, DECR1, DEFA1, DEFA10P, DEFA11P, DEFA1B,
DEFA3, DEFA4, DEFA5, DEFA6, DEFA8P, DEFA9P, DEFB1, DEFB103A, DEFB103B, DEFB104A, DEFB104B, DEFB105A, DEFB105B, DEFB106A, DEFB106B, DEFB107A, DEFB107B, DEFB109A, DEFB109B, DEFB130A, DEFB134, DEFB135, DEFB136, DEFB4A, DEFB4B,
DEFT1P, DEFT1P2, DENND3, DEPTOR, DERL1, DGAT1, DKK4, DLC1, DLGAP2, DLGAP2-AS1, DMTN, DNAAF11, DNAJC5B, DOCK5, DOK2, DPY19L4, DPYS, DPYSL2, DSCC1, DUSP26, DUSP4, E2F5, EBAG9, EBF2, EEF1D,
EFR3A, EGR3, EIF3E, EIF3H, EIF4EBP1, ELOC, ELP3, EMC2, ENPP2, ENTPD4, ENY2, EPHX2, EPPK1, ERI1, ERICH1, ERICH5, ERLIN2, ESCO2, ESRP1, EXOSC4, EXT1, EXTL3, EXTL3-AS1, EYA1, FABP12,
FABP4, FABP5, FABP9, FAM110B, FAM135B, FAM167A, FAM167A-AS1, FAM66A, FAM66B, FAM66D, FAM66E, FAM86B1, FAM86B2, FAM86B3P, FAM87A, FAM90A10, FAM90A25P, FAM90A2P, FAM90A7, FAM91A1, FBXL6, FBXO16, FBXO25, FBXO32, FBXO43,
FDFT1, FER1L6, FER1L6-AS1, FER1L6-AS2, FGF17, FGF20, FGFR1, FGL1, FHIP2B, FLJ46284, FNTA, FOXH1, FSBP, FZD3, FZD6, GATA4, GDAP1, GDF6, GEM, GFRA2, GFUS, GGH, GINS4, GLI4, GML,
GNRH1, GOLGA7, GOT1L1, GPAA1, GPAT4, GPIHBP1, GPR20, GPT, GRHL2, GRINA, GS1-24F4.2, GSDMC, GSDMD, GSR, GTF2E2, HAS2, HAS2-AS1, HEY1, HGH1, HGSNAT, HHLA1, HMBOX1, HNF4G, HOOK3, HPYR1,
HR, HSF1, HTRA4, IDO1, IDO2, IKBKB, IL7, IMPA1, IMPA1P1, INTS10, INTS8, INTS9, IQANK1, JPH1, JRK, KAT6A, KBTBD11, KBTBD11-OT1, KCNB2, KCNK9, KCNQ3, KCNS2, KCNU1, KCNV1, KCTD9,
KHDRBS3, KIF13B, KIFC2, KLF10, KLHL38, LACTB2, LACTB2-AS1, LAPTM4B, LEPROTL1, LETM2, LGI3, LINC00051, LINC00208, LINC00251, LINC00293, LINC00534, LINC00536, LINC00588, LINC00589, LINC00681, LINC00824, LINC00861, LINC00964, LINC00965, LINC00967,
LINC00968, LINC00976, LINC00977, LINC01030, LINC01111, LINC01151, LINC01181, LINC01288, LINC01289, LINC01298, LINC01299, LINC01300, LINC01301, LINC01419, LINC01591, LINC01592, LINC01602, LINC01603, LINC01605, LINC01606, LINC01607, LINC01608, LINC01609, LINC02099, LINC02153,
LINC02209, LINC02237, LINC02878, LINC02905, LINC02906, LINC02912, LINC03022, LINC03042, LOC100128993, LOC100130298, LOC100130964, LOC100132813, LOC100133267, LOC100287015, LOC100287846, LOC100288181, LOC100288748, LOC100500773, LOC100506990, LOC100507071, LOC100507156, LOC100507464, LOC101241902, LOC101926892, LOC101926908,
LOC101927040, LOC101927066, LOC101927141, LOC101927513, LOC101927543, LOC101927588, LOC101927657, LOC101927752, LOC101927798, LOC101927815, LOC101927822, LOC101927845, LOC101927915, LOC101928058, LOC101928087, LOC101928160, LOC101928902, LOC101929066, LOC101929128, LOC101929172, LOC101929217, LOC101929229, LOC101929237, LOC101929268, LOC101929269,
LOC101929294, LOC101929315, LOC101929341, LOC101929415, LOC101929470, LOC101929488, LOC101929528, LOC101929550, LOC101929622, LOC101929709, LOC101929897, LOC102467222, LOC102723313, LOC102723322, LOC102723701, LOC102723729, LOC102724612, LOC102724623, LOC102724708, LOC102724710, LOC102724804, LOC102724874, LOC102725080, LOC104054148, LOC105375650,
LOC105375690, LOC105375713, LOC105375734, LOC105375744, LOC105375773, LOC105375787, LOC105375800, LOC105375843, LOC105379393, LOC157273, LOC254896, LOC286059, LOC286083, LOC286177, LOC286178, LOC340357, LOC392196, LOC392232, LOC401442, LOC401463, LOC649352, LOC728024, LOC729732, LONRF1, LOXL2,
LPL, LRATD2, LRP12, LRRC14, LRRC24, LRRC69, LRRCC1, LSM1, LY6D, LY6E, LY6E-DT, LY6H, LY6K, LY6S-AS1, LY96, LYN, LYNX1, LYPD2, LYPLA1, LZTS1, LZTS1-AS1, MAF1, MAFA, MAFA-AS1, MAILR,
MAK16, MAL2, MAPK15, MATN2, MBOAT4, MCM4, MCMDC2, MCPH1, MCPH1-AS1, MED30, MFHAS1, MICU3, MINCR, MIR1204, MIR1205, MIR1206, MIR1207, MIR1208, MIR124-1, MIR124-1HG, MIR124-2, MIR124-2HG, MIR1268A, MIR1273A, MIR1302-7,
MIR1322, MIR2052, MIR2052HG, MIR2053, MIR30B, MIR30D, MIR3148, MIR3149, MIR3150A, MIR3150B, MIR3151, MIR320A, MIR3610, MIR3622A, MIR3622B, MIR3674, MIR3686, MIR378D2, MIR383, MIR3926-1, MIR3926-2, MIR4286, MIR4287, MIR4288, MIR4469,
MIR4470, MIR4471, MIR4472-1, MIR4539, MIR4659A, MIR4659B, MIR4660, MIR4661, MIR4662A, MIR4662B, MIR4663, MIR4664, MIR486-1, MIR486-2, MIR5194, MIR548AO, MIR548AZ, MIR548D1, MIR548I3, MIR548V, MIR5680, MIR5681A, MIR5681B, MIR5692A1, MIR5692A2,
MIR5708, MIR596, MIR597, MIR598, MIR599, MIR661, MIR6841, MIR6842, MIR6843, MIR6844, MIR6845, MIR6846, MIR6847, MIR6848, MIR6849, MIR6850, MIR6876, MIR6893, MIR7112, MIR7160, MIR7641-2, MIR7705, MIR7848, MIR8055, MIR8084,
MIR875, MIR937, MIR939, MMP16, MOS, MROH1, MROH5, MROH6, MRPL13, MRPL15, MRPS28, MSC, MSC-AS1, MSR1, MSRA, MTBP, MTDH, MTERF3, MTFR1, MTMR7, MTMR9, MTSS1, MTUS1, MYBL1, MYC,
MYOM2, NACA4P, NAPRT, NAT1, NAT2, NBN, NCALD, NCOA2, NCRNA00250, NDRG1, NDUFAF6, NDUFB9, NECAB1, NEFL, NEFM, NEIL2, NIPAL2, NKAIN3, NKX2-6, NKX3-1, NKX6-3, NPBWR1, NPM2, NRBP2, NRG1,
NRG1-IT1, NRG1-IT3, NSD3, NSMAF, NSMCE2, NTAQ1, NUDCD1, NUDT18, NUGGC, OC90, ODF1, OPLAH, OPRK1, OR4F21, OSGIN2, OSR2, OTUD6B, OTUD6B-AS1, OXR1, PABPC1, PAG1, PARP10, PBK, PCAT1, PCAT2,
PCM1, PCMTD1, PDE7A, PDGFRL, PDLIM2, PDP1, PEBP4, PEG13, PENK, PEX2, PHF20L1, PHYHIP, PI15, PINX1, PIP4P2, PIWIL2, PKHD1L1, PKIA, PKIA-AS1, PLAG1, PLAT, PLEC, PLEKHA2, PLEKHF2, PLPBP,
PLPP5, PMP2, PNMA2, PNOC, POFUT3, POLB, POLR2K, POLR3D, POMK, POP1, POTEA, POU5F1B, PPDPFL, PPP1R16A, PPP1R3B, PPP1R42, PPP2CB, PPP2R2A, PPP3CC, PRAG1, PRDM14, PREX2, PRKDC, PRNCR1, PRR23D1,
PRR23D2, PRSS55, PSCA, PSD3, PSKH2, PTDSS1, PTK2, PTK2B, PTP4A3, PTTG3P, PUF60, PURG, PVT1, PXDNL, PYCR3, R3HCC1, RAB11FIP1, RAB2A, RAD21, RAD21-AS1, RAD54B, RALYL, RB1CC1, RBIS, RBM12B,
RBM12B-AS1, RBPMS, RBPMS-AS1, RDH10, RDH10-AS1, RECQL4, REEP4, REXO1L2P, RGS20, RGS22, RHOBTB2, RHPN1, RHPN1-AS1, RIDA, RIMS2, RIPK2, RMDN1, RNF122, RNF139, RNF139-DT, RNF170, RNF19A, RNF5P1, RP1, RP1L1,
RPL23AP53, RPL30, RPL7, RPL8, RPS20, RRM2B, RRS1, RRS1-DT, RSPO2, RUNX1T1, SACK1A, SACK1A-AS1, SACK1H, SAMD12, SAMD12-AS1, SARAF, SBF1P1, SBSPON, SCARA3, SCARA5, SCRIB, SCRT1, SCX, SDAD1P1, SDC2,
SDCBP, SDR16C5, SDR16C6P, SFRP1, SFTPC, SGCZ, SGK3, SH2D4A, SHARPIN, SLA, SLC10A5, SLC18A1, SLC20A2, SLC25A32, SLC25A37, SLC26A7, SLC30A8, SLC33A2, SLC35G5, SLC39A14, SLC39A4, SLC45A4, SLC52A2, SLC7A13, SLC7A2,
SLCO5A1, SLEAR, SLURP1, SMIM18, SMIM19, SNAI2, SNHG6, SNORA1B, SNORA72, SNORA99, SNORD149, SNORD168, SNORD173, SNORD38D, SNORD3F, SNORD3H, SNORD3I, SNORD54, SNORD65B, SNORD77B, SNORD87, SNTB1, SNTG1, SNX16, SNX31,
SORBS3, SOX17, SOX7, SPAG1, SPAG11A, SPAG11B, SPATC1, SPIDR, SQLE, ST18, ST3GAL1, STAR, STAU2, STAU2-AS1, STC1, STK3, STMN2, STMN4, SULF1, SYBU, TACC1, TAF2, TATDN1, TBC1D31, TCEA1,
TCF24, TCIM, TDH, TDRP, TERF1, TEX15, TG, TGS1, THAP1, THEM6, TIGD5, TM2D2, TMED10P1, TMEM64, TMEM65, TMEM67, TMEM68, TMEM70, TMEM71, TMEM74, TNFRSF10A, TNFRSF10A-DT, TNFRSF10B, TNFRSF10C, TNFRSF10D,
TNFRSF11B, TNKS, TONSL, TONSL-AS1, TOP1MT, TOX, TP53INP1, TPD52, TRAM1, TRAPPC9, TRHR, TRIB1, TRIM35, TRIM55, TRIQK, TRMT9B, TRPA1, TRPS1, TSNARE1, TSPYL5, TTI2, TTPA, TUSC3, TYW2, UBE2V2,
UBE2W, UBR5, UBR5-DT, UBXN2B, UBXN8, UNC5D, UQCRB, USP17L1, USP17L2, USP17L3, USP17L4, USP17L7, USP17L8, UTP23, VCPIP1, VDAC3, VIRMA, VPS13B, VPS28, VPS37A, VXN, WASHC5, WDR97, WRN, WWP1,
XKR4, XKR5, XKR6, XKR9, XPO7, YTHDF3, YTHDF3-DT, YWHAZ, ZBTB10, ZC2HC1A, ZC3H3, ZDHHC2, ZFAND1, ZFAT, ZFAT-AS1, ZFHX4, ZFHX4-AS1, ZFP41, ZFPM2, ZFPM2-AS1, ZFTRAF1, ZHX1, ZHX1-C8orf76, ZHX2, ZMAT4,
ZNF16, ZNF250, ZNF251, ZNF252P, ZNF252P-AS1, ZNF34, ZNF395, ZNF517, ZNF572, ZNF596, ZNF623, ZNF696, ZNF7, ZNF703, ZNF704, ZNF705B, ZNF705D, ZNF705G, ZNF706, ZNF707

Set: chr8
